Organism: Homo sapiens
Source: Harmonizome dataset Allen Brain Atlas Adult Human Brain Tissue Gene Expression Profiles
Set type: tissue
Association: gene-tissue associations by differential expression of gene across tissues
Measurement: gene expression by microarray

High expression (951):
VLDLR-AS1, GALNT1, CAP1, TDRD12, CACNA2D4, NRN1L, WFDC2, YARS1, ADRA2C, OTOF, BATF, INPP5A, PGAP6, NT5C3B, PRR19, ADORA2A, KPRP, ZMAT2, MIEN1, ADCY5, LRRC10B, LINC00319, SFN, FZD2, LPL,
RASD2, MXRA7, IVNS1ABP, SYNDIG1L, GPAT2, DACH1, NDUFS3, KCNH4, ENTPD3, KHDC1L, CORT, WNT6, RGS9, LRPAP1, LINC01551, RASGRP2, TRMT61A, NOB1, B3GNT2, PPP1R1B, PPP1CA, DLX6, ACTR3C, KCNAB1, ME3,
GPR88, TECTA, NQO1, CYP46A1, CACNA1H, DKK3, PENK, LOC283701, PDE1B, CYP1B1-AS1, PPP1R1A, NUDT1, TBC1D10C, PHLDB3, ANO3, RAP1GAP, DBP, ST8SIA3, RIC8B, JCAD, KREMEN1, ADISSP, METTL9, PMEPA1, RPS6KA5,
PDE10A, OPN4, APOC2, KRTDAP, LRRC56, KLB, NDUFAF8, GPR6, DRD1, CA12, METRN, COCH, GNG7, IMPA2, EML1, RGS14, DGKB, OBSCN-AS1, PTPN7, BSPRY, TTC12, FNBP1L, TOMM70, LOC729683, RAPGEF1,
STRIP2, ZNF93, DACT2, CARNMT1, HSPBP1, TMEM45A, ADCY3, ABLIM2, PCP4L1, SLC32A1, PTPN5, RPF1, GLI3, KCTD17, FLRT1, C6orf141, CYRIB, DDX54, DUSP23, DGKI, ITGB1BP1, PDZD2, PDE7B, SH3RF2, SCN4B,
RIPPLY3, TAC1, TESC, FAM171A1, PDE8B, SSBP4, HS3ST5, INF2, CCDC47, EYA1, BCR, ADAMTS19, HACD2, CCDC78, ATP2B1, UPB1, DRD2, LRRC43, NR1I3, MERTK, PASK, CHST15, C22orf31, RGS7BP, SOWAHA,
YPEL1, IL17RA, ADAMTS3, MAPK4, RGS20, PNLDC1, RBM20, GPR155, TPBG, PCNT, LINGO3, KCNJ5-AS1, SLMAP, CCDC88C, TRIML2, ACTN2, ULK1, DDIT4L, KCNJ1, GNAL, MMD2, STRN, RARB, MN1, PPP1R7,
HEY1, TMEM158, MAN2B2, SLC25A23, LOXHD1, RLBP1, FAM168B, PLEK, FOXP1, DGAT2, PWWP2B, PPP2R2A, YJEFN3, PPP1R9A, PRR23B, FBLN1, DGKH, LOC400684, ONECUT3, ONECUT2, GPR158, ARPP21, PDYN, ARPP19, POU3F1,
TMEM131L, SLC9A7, LINC00239, TNFSF13, EEIG1, RYR3, LRP3, ASIC1, SORBS1, B3GALT5-AS1, SBSN, SLC30A4, NCDN, OAF, SIK3, PPP1R16B, ZNF732, CFAP96, TLNRD1, TK1, CHMP3, METTL8, RHPN1-AS1, NBPF22P, SLK,
FOXO1, IGFBPL1, CCDC150, CNMD, LOC100130264, GSTM2, PLB1, ERICH4, ACR, DUSP8, GTF2H5, USP2, HTR4, VAV1, PRB1, FHDC1, TEF, PRDM16-DT, FBXL16, ENDOU, VLDLR, SCARB1, NSG2, TPD52L1, TEX15,
MAPKAP1, TNIK, PNMT, CDIN1, FAT3, TBL1Y, NHP2, GNAO1, OSBPL8, MLF1, ALDH1L1, BBS2, KCNK2, BAIAP2, GNG5, HSD17B6, SAXO4, LAMP5, DAW1, GP1BB, DNAH2, TBCD, MPST, FAS, NPY5R,
PLA2G10, LYAR, ACTN3, PCP4, HRH2, G2E3, DCLK3, PPP3CA, GUCY1A2, CNR1, HPCA, ANGEL2, LDLRAD4, DIO3OS, EFR3B, SMOC2, CCDC39, SEM1, SOX1, GUCY1A1, NETO2, ACTR3BP2, CEP126, PNO1, DCX,
SLC25A37, LRTM2, GPR52, CDH11, ELMOD1, SRGAP1, UBR7, TMEM50A, GABPA, ANKRD34B, MEIS2, ICMT, ACTR3B, TMEM44, CFAP276, MDH1B, ZNF615, GRM3, FTCD, ZWILCH, HTR6, FLACC1, CFAP73, GSTM2P1, SMPD3,
FAM133B, DIAPH2, CD52, RACGAP1, CORO2B, CALCOCO1, MORN5, KCNIP2, MZT1, GAS2L2, TMEM272, KIF24, CTXN1, NPPB, KCTD1, PPP1CB, ANKRD20A11P, CMPK2, COLCA1, GPR139, PLPPR1, RNF7, LCA5L, CREM, PPIL6,
APOC1, NFATC2, ZBTB24, MSH3, FAM78A, CORO7, CFAP68, ACVR1C, CCDC196, FBXO46, DYNLRB2, SLC4A3, PHACTR1, NOS1, ADGRV1, CFAP107, PLBD1, PANX3, TRMT13, ITGAE, BCL11B, MRC2, FAM95C, MACROD2, MYLK3,
RSPH1, ZNF516, LOC344593, TMPRSS5, ARAP2, GINS3, SLC34A1, EFHC1, ARHGEF17, ZNF467, VIM, SAMD15, LRRC39, KLF5, CHMP2A, EDEM1, SMAD3, RXRG, LIMD2, ICAM3, LDAH, ABHD12B, GRIK4, ADAD2, ATP13A3,
WNT16, ADAM12, NPR1, LOC100289058, LOC100129781, NT5E, RPS27, RCN1, OTUD4, H2BC12, MORN2, CISD3, SELENBP1, ZNF432, ZNF473CR, PCDH10, FYRD1, ST6GALNAC2, TYR, GCLC, KLHL25, LINC02249, PEAK1, GPR137B, BMP6,
NCEH1, CFAP184, DDO, CFTR, STOM, SFTA1P, SPEG, AQP4-AS1, ACTN1, FOLR1, HTR1D, CHP2, UBE3D, BATF3, RTTN, SPAG8, WARS2, ZNF883, TPT1P4, PDGFRL, KLHL13, SMARCD1, ZSCAN5A, FLJ44635, CST3,
MRPL35, DENND1B, ARL2, STIM1, DECR1, RAD54L, MAP3K14, DNAH6, FAM162A, IFT43, FBXO3, NUCB2, ANKS1B, TRIQK, AMZ2, CFAP210, ARMH1, GAD2, ANKRD13A, ITGB2, GPR63, KRTAP10-10, ETNPPL, AKAP8, PREX2,
CRABP2, RAB40B, DNMT3A, ERF, MTHFD1, MARCHF10, GABRA4, SH2D5, PPP2R2B, FBXL21P, S100Z, WWC1, GPC5, PRMT8, ALPK1, RYR2, DOCK11, C2CD2L, RDH10, SYTL5, SIX3, ZNF575, CHRDL1, HES4, RIDA,
REM2, CNNM1, OR1E1, AKR1C3, RASL10B, GHRLOS, WIPF3, MINDY4, SIRAL1, DOCK4, LRATD2, MYB, LOC442113, ALB, DNAI1, DPY19L3, MOB3B, ALG8, DENND1C, ECI2, RERG, IGSF5, INHBA, TTR, RPS6KA2,
MYCL, WIF1, TLE1, SPMIP6, CD58, NIPAL1, PRKD1, DNAH12, PTPN11, KRT32, UQCC5, PTGIS, MARK4, TRIM71, CNFN, HEXB, PYCR1, GGTA1P, IER3, ANKRD45, CAPS, KRT7, TCTN1, SFTPD, SMAD7,
CCN1, RBBP7, POLR3B, TBL1X, FTCDNL1, ANXA1, CHEK2, F12, SNN, NNAT, LRRN1, ECPAS, WDR17, C6orf118, BBOF1, MBD2, SYNPR, ERBB4, ZNF710, SERTAD4, DIAPH1, INTS7, COL1A1, TEKT2, B9D1,
PRKCH, TLE4, CDR2, TMEM91, SMIM30, GSTM3, CENPS, CHST11, KL, CAVIN4, LAMB2, SERPINI2, CFAP43, TMEM231, TEDC1, ASPHD1, CD226, CDK17, LOC399815, ANGPT2, DRC10, RRP7BP, ADAMTSL4, ZFP69B, UCHL3,
PARS2, HRAS, EEF1A1P9, TMEM86B, WNT2B, DBN1, PLCG2, LRP4, RPS2P32, RPL39, HAGHL, SLITRK2, PRB4, ASAP2, PLGRKT, ZSWIM6, NDUFS8, DMKN, NCAN, CFAP70, DLX5, TBC1D26, DPP6, NPHP1, CIMAP3,
LRRC23, WNT10A, CLDN12, CACNA1E, C8orf48, ZMYND10, SYNPO, GRAMD2A, PIANP, DRC3, TMT1A, LARS2, ADAM8, CACNA2D3, ABCD1, AMBN, KLF8, TAS2R1, RRP1B, RUNX1-IT1, SLC2A4, TP53BP2, ARPC3, RNF44, WBP1,
OSGIN2, EPB41L2, RANGRF, RIIAD1, C1D, ATG16L1, NPY, HYDIN, WNT8A, EDN1, CPLX2, CDH6, ANO2, SDS, DHX58, WWP1, LOC646999, IQGAP2, DCC, ADK, RHOBTB3, RFX2, CEBPB, IFT27, PRKCB,
ROBO2, ALDH2, PPP1R3C, LTBP2, BCL2L10, MPPED2, SPATA13, GSTM1, GSG1L, OR5T2, PRLHR, MAN1A1, JAKMIP1, TTN, LOC100294033, ACE, ANHX, LTBP1, TCAF1, FAR2, NIN, RNF5P1, TAL2, OBSCN, KLHL2,
ALDH7A1, MCM3, PIGB, RARRES2, CD302, PDLIM7, LTB4R, PLCB2, JADE3, TRIM49, SIPA1L1, ACOX2, PRKAG2, DBF4, ZC3HAV1L, SLITRK6, POU3F3, TRERF1, TOMM5, KLF15, BRI3, UGT2B17, CYP1B1, GPR149, MSANTD1,
PACS1, LOC440084, DHRS4L1, NENF, DLGAP3, ARMC2, PYGM, CPNE5, ARRDC4, TTYH1, PALS2, MYO10, NECAB1, SNTA1, TMOD3, C11orf16, HACD4, SLC1A2, NR4A1, SEZ6, SCIN, C3orf70, MLLT3, IKBIP, BTBD19,
SGK3, PRTFDC1, HRH3, CUTA, CACNG1, FBXO15, SAT1, ACAA2, ABHD17C, RNF150, FRS2, FAM86DP, CDHR1, LOC643923, LOC100289060, TTC22, PDPK1, DOCK7, P2RY1, H1-9P, PRB2, POTEI, EFEMP1, SETD3, IMPDH1,
DHRSX, HPR, CLVS1, B3GLCT, EGR4, PHF21B, COL25A1, PACRG, CHMP1B, NPTN, ZC3H12C, FGF13, SLC25A5-AS1, CNTNAP3P2, CLEC3B, LRRTM3, EGR2, SYT6, RPS20, DCT, C5, RGS2, APOE, RGS8, AGFG2,
CAMK2B, TMEM67, FAM238B, SNF8, TH, EZR, IDH2, DTNBP1, MTX3, ALDH3A2, IPPK, JAM2, PNPLA7, CABLES1, SPATA1, SLC38A6, PELI1, BZW2, KIF19, ABCA1, RAMP1, CCM2, LOC100287015, SNORD81, ERLIN1,
FZD8, IGSF11, RNF6, FER1L4, WDR86, PTPDC1, MAT1A, TMEM120B, TLCD5, MIR9-2HG, POU2AF3, PIH1D2, CTTNBP2, ANKRD20A5P, AARD, SERP1, UBL3, PRKCD, TOMM34, FTL, NEXN, DNAJC25-GNG10, NUP93, CDC40, CALHM6,
POLE4, LNP1, ANKRD20A8P, SH3YL1, ADCY9, MAPK1, RANBP3L, SDCBP, RIMS4, PTGR2, IGFBP5, APLF, MINK1, C4orf50, DPPA5, SPAG6, HMX2, ANKRD33B, PDCD1, STING1, PMM2, KLRC1, LRRIQ1, MAD1L1, ANKRD20A3P,
FBF1, ISCA2, IDNK, TPT1P9, HMGB2, KIRREL2, ZFP69, GSKIP, ECD, DENND11, MNX1-AS1, SH3BGR, EDARADD, TTC21A, HIF3A, RCAN1, TMEM184A, GSTM5, KRTAP10-8, LRRC7, MLC1, ECE2, GVINP1, RBFOX1, PYROXD2,
SLCO1C1, DPYSL5, GNB2, BPNT1, DSCAML1, CFAP69, PALLD, DCDC1, ADHFE1, REEP6, NEB, CFAP53, TDRD5, FKRP, TENT2, RRP7A, ZSCAN2, TUSC3, FBLN5, C1DP3, MR1, SGIP1, SPRED1, OR10G2, ALKBH8,
ATP8A1, NSA2, TRAIP, CD8A, TBC1D28, WDR86-AS1, DNAAF8, ZNF106, IFITM2, PTBP3, ALDH4A1, GRID1, ITGAV, ANKRD20A13P, SHISA7, KRTAP10-9, F3, NCAPG2, S100PBP, NPAS4, UCP2, LSM3, TCTN3, TMEM94, TMEM254,
WDR38

Low expression (634):
ALDH1L2, SNX16, APOL2, GNAS, SSH1, KCNJ6, CHST8, CABLES2, BEAN1, TBCCD1, PPP1R17, SNX14, TPST1, RMC1, TRIM3, PRPH2, WNT5A, LSM12, AVEN, LSM11, SHOC2, TRPC5, ANKRD34C, FCRLB, ASNSD1,
OXR1, DPY30, APOO, CC2D1A, MORF4L2, SLC25A36, LRRC75B, TCERG1L, ELAVL4, PPIP5K2, CKAP4, CLCN6, HDAC9, PDE4D, INPP5E, TM2D2, LOC100131471, AIG1, METTL15, MAST2, ATP11B, CA13, TMX4, SENP5, TCEAL1,
PODXL2, SLC20A1, TRIB3, TMEM108, SLC9B2, BPGM, TMIE, TP53I11, HDAC5, AMACR, ONECUT1, GOLGA7B, TUBB, SPIRE1, UBE2Q2, NGLY1, UBE2Z, TGOLN2, RNF149, KCNC4, SEC62, PRKAR2A, VCP, RANBP1, ZNF669,
FGF18, USP27X, PRELID3A, ACOT9, TMEM267, NOS1AP, PGAP4, GPHRB, GMCL2, SEPTIN6, WDR75, MYRIP, MAGI3, SEZ6L, CORO1C, ZDHHC21, TUBA1B, EEA1, TRIM27, PSMD11, KPNA5, GUCA1B, CAMK2D, SLC27A4, HIVEP1,
TTPAL, CRACD, SCPEP1, TUBB3, RGS6, CHPF2, CDADC1, ABCA5, SRGAP3, GFPT1, EPDR1, CISD2, TMEM65, ZNF660, CA10, BTBD3, GRPEL2, SNX30, TUBB7P, CACYBP, CDS2, GABBR2, LDLR, INAFM1, EAPP,
SLC7A14, CNTN6, HSD17B7, SPATS2L, IFITM10, FAHD1, SAR1A, SYT13, MAST1, GLI1, VSNL1, EFR3A, TBK1, TIMM13, MAPK8, SLC27A2, CPEB1, MYO15A, SIKE1, RARRES1, BDNF, HPCAL1, CLMP, PANK1, SMPDL3A,
TUBA3D, PSMG1, PRKACA, FMR1, CNTN1, ST8SIA1, TBCC, HSD17B7P2, GPR68, C9orf72, GPR162, VPS8, GNAI1, RC3H1, PPM1E, KLF11, EFHD2, MEI1, LRFN2, B4GALT7, PDP2, YWHAQ, HMGCLL1, CCDC186, MAP3K4,
NAP1L5, PITPNA, STX12, RUSC1, GALNT9, GPR161, STAM, RAD51C, SMIM29, NAP1L3, SNX8, MORF4L1, COMTD1, LOC730101, STMN1, IGDCC3, ELAVL2, AMPH, RWDD2A, PKP3, SH2D3C, UBE2QL1, PIGW, TEX30, RAPH1,
ZNF250, SPMIP5, CCDC184, IQSEC3, SNHG7, RASA1, BTN3A3, MNMIP1, TRIM2, STRIP1, AFF2, CPEB3, LURAP1L, MYO16, AHNAK2, ARFGEF1, ASS1, MAP1LC3A, PGM2L1, GRK3, TUBA1C, TPTE2P1, DKK1, SHMT2, FLJ32790,
FICD, FRMD3, TUBAP2, NAB1, LNPK, FAM135A, TCEAL7, RHBDL1, GRAMD1A, PRC1, FEN1, YIPF5, EBAG9, YPEL4, PPP3CC, TUBA4B, SLC25A32, PSMD12, BLVRA, GAPVD1, RAI2, FBXO27, ZSCAN9, YWHAH, PLEKHM3,
UBE2E2, ADAM19, NALF1, CAMK2G, FRS3, RAB14, SETDB2, RAB1A, TOM1L1, ATF2, HIF1AN, GNAI3, ZNF124, DAAM1, MTMR9, UBFD1, TACC3, CADPS, SLC50A1, BCL3, RNF146, PGBD2, TCEAL9, TUFT1, PTS,
KCNK3, SEPTIN9, CTBP2P4, FAM241B, CDC42, ATP6V1G1, PPM1L, AOX1, SEC61A2, ELAC1, MPP2, KLK10, SUOX, AFDN, SLX4, PIK3CD, SLC6A15, TMPO, CRKL, SNX10, SIDT1, PDHX, FLYWCH1, BRME1, RBM11,
CTH, SC5D, MFSD6, OR2L3, NCKIPSD, MACO1, CERK, ABTB3, RNF25, ACYP1, ASL, SACM1L, TUBB2A, KCNE2, DLG5, KBTBD2, CDKN3, NOL3, LGI2, OR2L2, SHC1, SEC31A, UAP1, SMIM14, COPG1,
CTBP2, HAPLN4, CYS1, NRN1, PTPRU, EIF4G2, MTRF1L, ATP1A3, KNDC1, C1orf174, RUFY2, AQP3, THAP8, MAGED2, ADRA2A, CDC37L1, HSF1, INSR, TRAF3, FUT1, WDR55, TBC1D24, ZNF681, BICD1, AQP11,
TUBGCP5, CTNNBIP1, ST7, RANBP6, ZFAND1, PNMA3, GPN1, CYP51A1, BLOC1S2, FDFT1, CELF6, EPS15L1, KCTD6, GORAB, CIB2, ITGA8, ZNF219, PKIB, NRBP1, TAF1B, ARL6IP1, MYL7, ADCY8, CEP170, TUBA4A,
GOT2, EIF1B, SVBP, SIX4, SNCB, PYGB, SUSD6, CHP1, FNDC10, MRPS35, TIRAP, CCDC24, KIF3A, ATP6V1A, RAB37, BPNT2, HSD17B11, DSTYK, UNC119, RNF38, RBX1, DRC4, SCX, SPTBN5, LOC646548,
SNAP91, TNFSF4, PEX3, TUBE1, STAU2, TUBA1A, KRT18, AP1M1, C8orf58, P4HA2, BCL9, LOC729164, RET, LNPEP, S100A6, MROH8, ACAT2, DOLPP1, COL23A1, NAGK, LOC642852, ACP2, TSC22D2, ABCA3, TFB1M,
MARK1, DUS2, BAG5, AUNIP, MLLT11, TIGD5, SMYD2, MKRN1, ZSCAN16, PECR, GOPC, AGPS, NIBAN3, TCEAL3, CCNH, ASNS, SPECC1L, TUBB4B, RDH11, NKPD1, FLT3, VDAC3, RNGTT, H1-4, ATP6V1B2,
TDRKH, EIF4E, PACSIN2, PSMC1, POLR3G, FAM169A, GNG13, SGSM1, KATNAL1, NAA40, FLOT1, TMEM237, FIBP, MOSPD1, CYP21A2, SESN2, NECAP1, INSIG1, LINC01011, TRMT112, IFFO2, SLC60A1, TMSB15B, RTL8A, NKAIN1,
DSTN, SRPRB, KCNJ3, GSK3B, SUV39H1, NAP1L2, IRAK1, RBMX2, L3MBTL1, ACTR6, PRPF4, ANTKMT, KCNC3, RPL13P5, CCDC177, CXXC5, MTMR4, TMA16, OBSL1, LYRM1, TMEM169, MAGI1, TRPV2, USP33, GTF2B,
WDR36, IGFBP3, ANKRD9, HSF4, ZDHHC13, HMGCS1, OXSR1, UBE2N, PWP1, MADCAM1, LIN7A, LINC00473, ITGA2B, ARNT, NSFL1C, MAP3K6, ZYX, RSPO3, MAP3K9, DCBLD1, RHEBL1, RPP25, GNG2, KCNK12, LIMK1,
TMEM14A, ABCA6, TPK1, ZMYM5, MAP1B, TLE3, CDH18, GTPBP10, DOK4, CCNB1, SLX1A, PLCB3, PPM1J, PIP4P2, NSMCE3, CPAP, GARNL3, KLHL1, PITHD1, RALGPS1, NAPB, GCHFR, MPP3, TMEM60, OXCT2,
POLR2B, CSNK1A1, GRIA4, NFU1, EXD3, TMEM163, MACROD1, MCRIP1, PSMD5, RB1CC1, LAMA5, MINAR1, ZBTB41, PRDX2, APLP2, SRCIN1, IRS2, ZNF662, ATP8A2, SMS, GPAT3, RUSC2, MKNK1, DCAF15, JMJD7-PLA2G4B,
MAP1LC3B, TMEM183A, TUBBP6, KLHL7, RALBP1, MTHFD1L, ANK1, RBBP8, CNRIP1, SLC11A2, NARS2, ILDR2, MESP1, HS3ST1, TMED3, RAMAC, HSPA4L, ASB13, PLCXD3, YTHDF2, BICDL2, CIMIP2A, FLII, EXOC1, ITGA3,
DDHD1, ARHGAP9, RHOF, FDPS, ZNF544, LOC100128108, NWD2, LINC00294, NSUN6, ALDOB, FAM220A, CCDC136, CLTA, KLF12, SPTSSB, MAPK8IP2, EIF4E1B, MAGEE2, PSMC2, ZYG11B, TMEM242, HECA, NPPC, AKTIP, RFC3,
USP10, ACBD3, GOLM1, RCN3, EEF1E1, ARL4C, FAM241A, NPM2, COPS5

Gene set: body of caudate nucleus, right
